tRNA (m1A) methyltransferase complex (GO:0031515)
Homo sapiens, miEAA, GO Annotations indirect mature

microRNAs (11):
hsa-miR-1205, hsa-miR-1286, hsa-miR-153-5p, hsa-miR-3138, hsa-miR-331-3p, hsa-miR-342-3p, hsa-miR-4722-5p, hsa-miR-769-5p, hsa-miR-8071, hsa-miR-873-5p, hsa-miR-92a-3p
